Organism: Homo sapiens
Source: Enrichr library GTEx Tissues V8 2023
Set type: genes expressed above or below average in a tissue or tissue sample
Resource: https://gtexportal.org/home/

Up-regulated or higher (100):
- MGAT4C (MGAT4 family member C)
- CPQ (carboxypeptidase Q)
- IFT140 (intraflagellar transport 140)
- PLA2G6 (phospholipase A2 group VI)
- SNX22 (sorting nexin 22)
- SLC16A11 (solute carrier family 16 member 11)
- GRK1 (G protein-coupled receptor kinase 1)
- DRC11 (dynein regulatory complex subunit 11)
- OR2A1 (olfactory receptor family 2 subfamily A member 1)
- PRKX (protein kinase cAMP-dependent X-linked catalytic subunit)
- LRP8 (LDL receptor related protein 8)
- CRYGN (crystallin gamma N)
- MBD6 (methyl-CpG binding domain protein 6)
- PRTG (protogenin)
- HOOK3 (hook microtubule tethering protein 3)
- SLC26A7 (solute carrier family 26 member 7)
- GOLGA8M (golgin A8 family member M)
- GOLGA8Q (golgin A8 family member Q)
- FSCN2 (fascin actin-bundling protein 2, retinal)
- TPMT (thiopurine S-methyltransferase)
- RCBTB1 (RCC1 and BTB domain containing protein 1)
- SLC5A8 (solute carrier family 5 member 8)
- MROH1 (maestro heat like repeat family member 1)
- LPCAT2 (lysophosphatidylcholine acyltransferase 2)
- CLN5 (CLN5 lysosomal BMP synthase)
- SEMA3D (semaphorin 3D)
- MNMIP1 (manchette microtubule inner protein 1)
- HIRA (histone cell cycle regulator)
- OR2T8 (olfactory receptor family 2 subfamily T member 8)
- LRP2 (LDL receptor related protein 2)
- SLC25A29 (solute carrier family 25 member 29)
- MSANTD2 (Myb/SANT DNA binding domain containing 2)
- S100A5 (S100 calcium binding protein A5)
- PPP1R13B (protein phosphatase 1 regulatory subunit 13B)
- FREM2 (FRAS1 related extracellular matrix 2)
- PKHD1L1 (PKHD1 like 1)
- DAPK2 (death associated protein kinase 2)
- DUOX2 (dual oxidase 2)
- ZNF486 (zinc finger protein 486)
- ZNF804B (zinc finger protein 804B)
- PDE8B (phosphodiesterase 8B)
- GOLGA8R (golgin A8 family member R)
- EXOC3L2 (exocyst complex component 3 like 2)
- SCX (scleraxis bHLH transcription factor)
- AMELY (amelogenin Y-linked)
- SHISA2 (shisa family member 2)
- PLEKHG4B (pleckstrin homology and RhoGEF domain containing G4B)
- MUC15 (mucin 15, cell surface associated)
- NPNT (nephronectin)
- CYTH2 (cytohesin 2)
- ATP13A4 (ATPase 13A4)
- IVD (isovaleryl-CoA dehydrogenase)
- PLEKHH1 (pleckstrin homology, MyTH4 and FERM domain containing H1)
- EPOR (erythropoietin receptor)
- ZBED2 (zinc finger BED-type containing 2)
- SLC4A11 (solute carrier family 4 member 11)
- KCNC3 (potassium voltage-gated channel subfamily C member 3)
- NKX2-1 (NK2 homeobox 1)
- SLC12A8 (solute carrier family 12 member 8)
- DIO1 (iodothyronine deiodinase 1)
- SLC26A4 (solute carrier family 26 member 4)
- ZNF114 (zinc finger protein 114)
- PAX8 (paired box 8)
- SLC17A5 (solute carrier family 17 member 5)
- TBL1Y (transducin beta like 1 Y-linked)
- TPO (thyroid peroxidase)
- INPP5J (inositol polyphosphate-5-phosphatase J)
- CROT (carnitine O-octanoyltransferase)
- MARVELD2 (MARVEL domain containing 2)
- COL23A1 (collagen type XXIII alpha 1 chain)
- C16orf89 (chromosome 16 open reading frame 89)
- MBIP (MAP3K12 binding inhibitory protein 1)
- HHEX (hematopoietically expressed homeobox)
- ZNF90 (zinc finger protein 90)
- SNX1 (sorting nexin 1)
- LCN12 (lipocalin 12)
- SLC4A5 (solute carrier family 4 member 5)
- WDR72 (WD repeat domain 72)
- KNSTRN (kinetochore localized astrin (SPAG5) binding protein)
- TG (thyroglobulin)
- PBX4 (PBX homeobox 4)
- TSHR (thyroid stimulating hormone receptor)
- ST3GAL1 (ST3 beta-galactoside alpha-2,3-sialyltransferase 1)
- PLVAP (plasmalemma vesicle associated protein)
- GAL3ST3 (galactose-3-O-sulfotransferase 3)
- IYD (iodotyrosine deiodinase)
- PCSK2 (proprotein convertase subtilisin/kexin type 2)
- OR2T33 (olfactory receptor family 2 subfamily T member 33)
- MPPED2 (metallophosphoesterase domain containing 2)
- BMP8A (bone morphogenetic protein 8a)
- RGL3 (ral guanine nucleotide dissociation stimulator like 3)
- SALL4 (spalt like transcription factor 4)
- FOXE1 (forkhead box E1)
- KLHL14 (kelch like family member 14)
- ZNF737 (zinc finger protein 737)
- LIPG (lipase G, endothelial type)
- ISM1 (isthmin 1)
- RASSF4 (Ras association domain family member 4)
- KCNJ16 (potassium inwardly rectifying channel subfamily J member 16)
- PLA2R1 (phospholipase A2 receptor 1)

Set: Thyroid Male 40-49
